Organism: Homo sapiens
Source: Harmonizome dataset HPO Gene-Disease Associations
Set type: phenotype
Association: gene-phenotype associations by mapping disease genes to disease phenotypes
Measurement: association by data aggregation

Genes (68):
- KRT74 (keratin 74)
- CACNA1F (calcium voltage-gated channel subunit alpha1 F)
- EDNRB (endothelin receptor type B)
- TINF2 (TERF1 interacting nuclear factor 2)
- MITF (melanocyte inducing transcription factor)
- LYST (lysosomal trafficking regulator)
- TYRP1 (tyrosinase related protein 1)
- ATM (ATM serine/threonine kinase)
- DTNBP1 (dystrobrevin binding protein 1)
- SNAI2 (snail family transcriptional repressor 2)
- WRAP53 (WD repeat containing antisense to TP53)
- ESCO2 (establishment of sister chromatid cohesion N-acetyltransferase 2)
- TYR (tyrosinase)
- DKC1 (dyskerin pseudouridine synthase 1)
- NHP2 (NHP2 ribonucleoprotein)
- OCA2 (OCA2 melanosomal transmembrane protein)
- DHCR7 (7-dehydrocholesterol reductase)
- RECQL4 (RecQ like helicase 4)
- SLC45A2 (solute carrier family 45 member 2)
- TP63 (tumor protein p63)
- PEPD (peptidase D)
- ZNF469 (zinc finger protein 469)
- MTAP (methylthioadenosine phosphorylase)
- HPS6 (HPS6 biogenesis of lysosomal organelles complex 2 subunit 3)
- HPS1 (HPS1 biogenesis of lysosomal organelles complex 3 subunit 1)
- KRT71 (keratin 71)
- KANSL1 (KAT8 regulatory NSL complex subunit 1)
- CTC1 (CST telomere replication complex component 1)
- MECP2 (methyl-CpG binding protein 2)
- PAH (phenylalanine hydroxylase)
- UBR1 (ubiquitin protein ligase E3 component n-recognin 1)
- HPS4 (HPS4 biogenesis of lysosomal organelles complex 3 subunit 2)
- TMCO1 (transmembrane and coiled-coil domains 1)
- BLOC1S3 (biogenesis of lysosomal organelles complex 1 subunit 3)
- SLC17A5 (solute carrier family 17 member 5)
- EPG5 (ectopic P-granules 5 autophagy tethering factor)
- USB1 (U6 snRNA biogenesis phosphodiesterase 1)
- CDKL5 (cyclin dependent kinase like 5)
- SNRPN (small nuclear ribonucleoprotein polypeptide N)
- NOP10 (NOP10 ribonucleoprotein)
- SOX10 (SRY-box transcription factor 10)
- LIPH (lipase H)
- PAX3 (paired box 3)
- UROC1 (urocanate hydratase 1)
- TERT (telomerase reverse transcriptase)
- PTPN22 (protein tyrosine phosphatase non-receptor type 22)
- RMRP (RNA component of mitochondrial RNA processing endoribonuclease)
- ATP7A (ATPase copper transporting alpha)
- PRKAR1A (protein kinase cAMP-dependent type I regulatory subunit alpha)
- HPS5 (HPS5 biogenesis of lysosomal organelles complex 2 subunit 2)
- TFAP2A (transcription factor AP-2 alpha)
- UBE3A (ubiquitin protein ligase E3A)
- RTEL1 (regulator of telomere elongation helicase 1)
- RAB27A (RAB27A, member RAS oncogene family)
- NDN (necdin, MAGE family member)
- PDE4D (phosphodiesterase 4D)
- LPAR6 (lysophosphatidic acid receptor 6)
- EDN3 (endothelin 3)
- MYO5A (myosin VA)
- KIT (KIT proto-oncogene, receptor tyrosine kinase)
- MC1R (melanocortin 1 receptor)
- WRN (WRN RecQ like helicase)
- MLPH (melanophilin)
- CTNS (cystinosin, lysosomal cystine transporter)
- LAMTOR2 (late endosomal/lysosomal adaptor, MAPK and MTOR activator 2)
- AP3B1 (adaptor related protein complex 3 subunit beta 1)
- TERC (telomerase RNA component)
- POMC (proopiomelanocortin)

Gene list: abnormality of hair pigmentation
An abnormality of hair pigmentation (color). (Human Phenotype Ontology, HP_0009887)
Link: http://compbio.charite.de/hpoweb/showterm?id=HP:0009887
